Organism: Homo sapiens
Source: Enrichr library DisGeNET
Set type: genes associated with a disease
Resource: https://www.disgenet.org

Genes (16):
- ACVR1 (activin A receptor type 1)
- CANT1 (calcium activated nucleotidase 1)
- FZD2 (frizzled class receptor 2)
- GDF5 (growth differentiation factor 5)
- HDAC8 (histone deacetylase 8)
- HOXA13 (homeobox A13)
- KMT2A (lysine methyltransferase 2A)
- NIPBL (NIPBL cohesin loading factor)
- NOG (noggin)
- PCNT (pericentrin)
- RAD21 (RAD21 cohesin complex component)
- SALL4 (spalt like transcription factor 4)
- SETBP1 (SET binding protein 1)
- SETD5 (SET domain containing 5)
- SMC1A (structural maintenance of chromosomes 1A)
- SMC3 (structural maintenance of chromosomes 3)

Set: Short 1st metacarpal
